Organism: Caenorhabditis elegans
Source: WormBase anatomy annotations
Further genes annotated only to more specific terms: 730

Genes expressed here (52):
- acc-4 (Acetylcholine-gated ion channel acc-4;Ligand-Gated ion Channel): WBPaper00030839 | enriched, WBPaper00065841
- acr-12 (AcetylCholine Receptor): WBPaper00042180
- acr-14 (AcetylCholine Receptor): WBPaper00025141; WBPaper00030839 | enriched, WBPaper00065841 | uncertain, WBPaper00050949
- acr-16 (Acetylcholine receptor subunit alpha-type acr-16): WBPaper00025218
- acr-2 (Acetylcholine receptor subunit beta-type acr-2): WBPaper00035548; WBPaper00037700; WBPaper00042164 | enriched, WBPaper00065841
- acr-5 (Acetylcholine receptor subunit alpha-type acr-5): WBPaper00003757
- ccdc-149 (Coiled-coil domain-containing protein 149): WBPaper00025141
- cho-1 (High-affinity choline transporter 1): WBPaper00003947 | enriched, WBPaper00065841
- dbl-1 (Protein dbl-1): WBPaper00003454 | enriched, WBPaper00065841
- enu-3.1 (ENhancer of Uncoordination): WBPaper00038105
- F18H3.1 (SPRY domain-containing protein 7): uncertain, WBPaper00044287
- F55C12.4 (uncharacterized protein): WBPaper00025141; WBPaper00030839
- fmi-1 (Cadherin EGF LAG seven-pass G-type receptor fmi-1): WBPaper00040906
- gab-1 (Gamma-aminobutyric acid receptor subunit beta): WBPaper00050266 | enriched, WBPaper00065841
- glr-4 (GLutamate Receptor family (AMPA)): WBPaper00046717 | uncertain, WBPaper00004567
- inx-3 (Innexin-3): WBPaper00034741
- lgc-35 (Gamma-aminobutyric acid receptor subunit beta): WBPaper00046442 | enriched, WBPaper00065841
- lgc-37 (Ligand-Gated ion Channel): WBPaper00050266 | enriched, WBPaper00065841
- lin-14 (Protein lin-14): WBPaper00041184
- lin-29 (C2H2-type domain-containing protein;Zinc finger transcription factor lin-29): partial, WBPaper00055982
- lin-4 (ncRNA): WBPaper00041184
- mab-9 (T-box protein 12): WBPaper00025141; WBPaper00030839; WBPaper00031616 | enriched, WBPaper00065841
- mec-12 (Detyrosinated tubulin alpha-3 chain): WBPaper00003414
- nanp-1 (Phosphoglycolate phosphatase): WBPaper00025141; WBPaper00030839 | enriched, WBPaper00065841
- ncam-1 (NCAM (neural cell adhesion molecule) homolog): WBPaper00033047 | enriched, WBPaper00065841
- nlp-21 (Neuropeptide-Like Protein): WBPaper00030839 | enriched, WBPaper00065841
- npr-22 (Neuropeptide receptor 22): partial, WBPaper00052980
- oig-1 (Immunoglobulin domain-containing protein oig-1): uncertain
- pak-1 (Serine/threonine-protein kinase pak-1): WBPaper00003060
- plr-1 (putative E3 ubiquitin-protein ligase plr-1): WBPaper00044679
- R05G6.10 (Ras-GEF domain-containing family member 1B;Ras-GEF domain-containing protein): uncertain, WBPaper00044287
- rig-6 (Contactin rig-6): WBPaper00033047
- rpy-1 (43 kDa receptor-associated protein of the synapse homolog): WBPaper00025141; WBPaper00030839
- sphk-1 (Sphingosine kinase 1): WBPaper00041824
- srx-3 (7TM GPCR serpentine receptor class x (Srx) domain-containing protein): WBPaper00053510
- syg-1 (Ig-like domain-containing protein;Synaptogenesis protein syg-1): WBPaper00030839; WBPaper00033047 | enriched, WBPaper00065841
- syg-2 (Nephrin;Synaptogenesis protein syg-2): WBPaper00033047 | enriched, WBPaper00065841
- tba-1 (Tubulin alpha chain): WBPaper00002176
- tig-2 (TGF-beta family profile domain-containing protein): WBPaper00025141; WBPaper00030839
- trp-1 (Transient receptor ion channel domain-containing protein;Transient-receptor-potential-like protein): WBPaper00025141; WBPaper00030839 | enriched, WBPaper00065841
- twk-7 (TWiK family of potassium channels protein 7): WBPaper00049960 | enriched, WBPaper00065841
- unc-129 (BMP-like protein unc-129): WBPaper00032506 | enriched, WBPaper00065841
- unc-3 (Transcription factor unc-3): WBPaper00003083; WBPaper00032217 | enriched, WBPaper00065841
- unc-32 (V-type proton ATPase 116 kDa subunit a 1): WBPaper00004601
- unc-40 (Netrin receptor unc-40): WBPaper00002571
- unc-5 (Netrin receptor unc-5): WBPaper00003924
- unc-63 (Acetylcholine receptor subunit alpha-type unc-63): WBPaper00024530
- unc-77 (Sodium leak channel NALCN): WBPaper00025141; WBPaper00030839 | enriched, WBPaper00065841
- unc-8 (Degenerin unc-8): WBPaper00002646 | enriched, WBPaper00065841
- unc-9 (Innexin;Innexin unc-9): WBPaper00034741
- vab-8 (Kinesin-like protein vab-8): WBPaper00003058
- wrk-1 (Ig-like domain-containing protein): WBPaper00033047 | uncertain

Genes expressed here: enriched, WBPaper00065841 (230):
acr-17, acr-19, acr-20, acr-24, acr-9, acs-2, agr-1, arrd-26, asp-9, B0563.18, blos-2, bnc-1, C02B10.3, C06E7.2, C13A2.12, C15F1.2, C18B2.2, C24H12.11, C24H12.2, C25A6.1, C26D10.6, C26G2.2, C44H4.6, C45G9.15, C45G9.8,
C47E12.12, C47E8.3, C54G7.1, cal-8, ccb-2, cdh-1, ceh-12, cest-19, cha-1, ckr-1, ckr-2, cle-1, clec-250, col-130, cpd-2, cutl-15, cutl-19, cyts-1, del-1, del-9, dmsr-2, dmsr-5, dmsr-7, dop-3, eff-1,
F02A9.1, F02A9.7, F08D12.12, F08F3.1, F08G5.19, F08G5.3, F11C1.10, F11C1.4, F14B4.1, F16C3.1, F21D5.9, F22F1.2, F23C8.13, F27B3.6, F29B9.12, F38G1.3, F46C5.2, F47D12.3, F52A8.3, F54E4.4, fbxb-67, fbxb-69, flp-11, flp-18, flp-9,
frpr-19, frpr-5, gar-2, gbb-1, gbb-2, gem-4, glb-22, glb-30, glb-7, gnrr-1, gnrr-4, gopc-1, gtnt-3, H08M01.1, H14E04.2, H43I07.4, hecw-1, hex-1, hhat-1, hlh-17, hlh-31, hlh-32, hot-2, hot-6, hot-8,
iglr-1, K01A11.1, K01A11.8, K03H6.5, K07C11.7, K09E4.4, K09F6.10, K09F6.13, K09F6.14, K09F6.15, K09F6.6, K09F6.9, K10H10.6, kvs-1, let-756, lgc-31, lgc-38, lgc-4, lgc-57, lin-2, lin-39, lron-14, lurp-1, M03E7.1, mab-5,
madd-4, marc-5, mbr-1, mctp-1, mec-1, mec-9, mig-1, mihp-1, mom-5, ndnf-1, nep-26, nlp-13, nlp-15, nlp-58, nlp-71, nlp-9, nlr-1, npr-37, nssp-12, nssp-20, nssp-21, nssp-78, oig-5, pdf-1, poml-2,
prkl-1, pry-1, pugs-6, R07D5.2, R10E11.5, rgef-1, rhgf-1, rsa-2, smd-1, smp-1, sod-4, sphr-1, srb-17, sto-6, T05E11.7, T10C6.16, T10C6.7, T13H5.1, T19C3.3, T19C4.5, T23G4.2, T25B9.3, T28D6.5, tag-180, tag-89,
talp-3, tlp-1, tmc-1, tsp-7, ttr-52, twk-13, twk-17, twk-29, twk-30, twk-35, twk-39, twk-40, twk-43, twk-46, twk-48, twk-49, ugt-48, ugt-65, unc-17, unc-4, unc-49, unc-62, unc-82, vab-23, vab-7,
VM106R.1, W06F12.2, Y105E8A.1, Y106G6E.8, Y119C1B.3, Y37F4.1, Y46D2A.1, Y46H3C.5, Y46H3C.7, Y47A7.2, Y53F4B.12, Y53F4B.51, Y54E2A.10, Y57G11C.20, Y73E7A.3, Y75B8A.44, Y76B12C.9, Y92H12BL.4, zag-1, ZC155.2, ZC581.3, zig-10, zig-8, ZK1067.4, ZK622.5,
ZK673.11, ZK757.2, ZK849.1, ztf-26, zyx-1

Genes expressed here: WBPaper00030839 (4):
acr-15, sto-4, lgc-46, gpr-158

Structure: DB neuron
Neuron class of seven motoneurons that innervate dorsal muscles and have cell bodies in the ventral cord.
Identifier: WBbt:0005274
Parent terms: is a motor neuron; is a cholinergic neuron
Child terms with annotated genes: DB7 (790); DB6 (789); DB5 (791); DB4 (790); DB3 (790); DB2 (792); DB1 (895)
